Organism: Homo sapiens
Source: ChEA3 tissue library, cervix
Content: genes co-expressed with the factor in samples of this tissue

Co-expressed genes (300):
RAB28, ARL2BP, KLHL5, RNF2, RAB18, ZNF845, SH3BGRL2, NUS1, AC093616.4, PTPN9, RPL23AP7, GABPA, RAB27B, ANKRD40, SEPTIN2, PPP4R2, API5, ACBD3, AP3S1, CREB1, EHBP1, KIAA1191, ST13, STN1, CSNK1A1,
BRMS1L, FBXW11, AC011043.1, ZNF256, MAP9, ZNF32, BMS1P10, OCIAD1, USP30, DPY19L4, C17orf58, CSNK2A1, UNC119B, CUL5, STX18, LNX1, FABP5P7, ZNF322, GPN1, ZNF211, ZNF625, ZMYM4, NT5DC1, SGMS2, HDAC3,
ZNF699, UBE2Q2, CTD-3105H18.16, ZNF254, TMED2, MIPEP, PTMA, ERICH2, ROCK1, CYP2U1, IFNWP19, EPB41L5, GET1, CTD-2331H12.5, ZNF137P, GLUD1, MOCS1, DYRK3, PGAP4, MRPL35, TYW3, NOL10, BBS12, AC027612.6, TTLL1,
RP11-618P13.1, MOB1A, SYNJ2BP, LRRC37A16P, ERCC8, CRISPLD1, ANKRD18EP, GOLM2, TBC1D14, SMAD4, NTAQ1, HOXA1, CBY1, COCH, CTNNBIP1, INPP5A, SPTLC1, FOXA2, HOXA4, ZMYND11, KIFAP3, TBCE, IFT70A, TTC3P1, KIAA0040,
ZNF436, MTURN, ANKRD20A2P, TMEM200B, ZNF718, PRSS3, MAL2, GNPNAT1, HOXA10, STX2, HOXA9, MFAP3L, GPN3, ZNF550, MME, CFAP20, HMGN4, SPOPL, ADGRL3, TMEM265, KCNIP4, ZNF57, RAB6A, SCN9A, AASDHPPT,
HLF, ZNF627, ZNF569, SMO, RP11-611L7.2, RP1-152L7.5, DESI2, MAX, SALL2, AGGF1, STX6, ZNF883, TUBBP5, MLEC, DPY19L2, GCSHP5, LRRC8B, RP11-453E17.3, AC010091.1, P2RY1, GCOM1, SMARCA5, HOXB4, STARD13, LEPR,
FBXO16, C16orf46, ZNF658, RP11-611O2.3, CPOX, AP003419.11, RAB11FIP2, HNRNPA1L2, ZFP90, UMAD1, ZNF260, GJB5, TMED7-TICAM2, ZNF404, ZNF608, MARCHF8, IDS, SLC25A46, RPL7L1P1, MARK1, ZNF275, RP11-566K19.5, IVL, VEPH1, MGAT2,
HOXA3, MRPS31P4, HSD17B6, KCNE2, PPM1B, TMF1, CDK2AP1, YES1, CDC14A, TTC4, ATXN7L3B, RPL23AP2, RASGRF2, RP11-423H2.1, DDIT4L, SMAD1, THSD1, HERC3, STARD5, RNF14, PIP4P2, BBOF1, ZNF879, C6orf47, TMEM26,
SYT9, ZNF134, RP11-113D6.10, CXXC4, KRAS, ANO1, PABPC5, AL135791.1, CCDC85A, PRDM4, TMEM200C, STON1-GTF2A1L, MOSMO, ERMAP, NBEAP3, ISL1, FHOD3, KIZ, TET1, PEG3, PCDHA12, NDUFV2P1, ZNF525, ZNF23, HOXB2,
AMD1P1, CEP170, IQCH, ASAH2B, YTHDF3, ZDHHC20, SNRPCP3, RP3-461F17.3, KCNJ8, RP11-248C1.3, SPDYE12, ARHGEF25, CBR3, RP11-160C18.2, RP11-794P6.2, SCN3A, TSTD3P, SCAMP1, IL6ST, USO1, MALL, OR2C3, KDM4D, RP11-204M4.2, RAET1L,
HSD3BP5, MRGPRF, CLCA3P, TMEM132B, RPRD1A, STAM, CCDC181, ZNF443, PTPRD, RP11-903H12.5, ZNF410, GRPR, ANKEF1, ZSCAN32, RP11-255H23.2, DUXAP8, UBE2D2, ZNF773, FIG4, LRRC37A6P, PLXNA4, DENND6A, PTCHD3P1, ZNF606, EFCAB14,
FGF11, NLRP3P1, PPP1R2, RAMP2, ZNF772, HDHD2, ATE1OSP, DAAM2, NXF4, GNAI1, GPR176, GNG12, EDNRA, NT5C1B, SERTM2, ZNF184, SHC3, MTERF1, TMEM191A, SLC30A5, LDB2, SCEL, POT1, USP10, SUGT1P1

Transcription factor: ZNF420 (zinc finger protein 420)
